# Chromosome 1q deletion

Organism: Homo sapiens
Source: Enrichr library Rare Diseases GeneRIF Gene Lists
Set type: genes associated with a disease
Resource: https://www.ncbi.nlm.nih.gov/gene/about-generif

Genes (26):
- NRAS (NRAS proto-oncogene, GTPase)
- PRKAB2 (protein kinase AMP-activated non-catalytic subunit beta 2)
- CASQ1 (calsequestrin 1)
- RXRG (retinoid X receptor gamma)
- DUSP12 (dual specificity phosphatase 12)
- CRP (C-reactive protein)
- CDKN2A (cyclin dependent kinase inhibitor 2A)
- TERT (telomerase reverse transcriptase)
- KRAS (KRas proto-oncogene, GTPase)
- DTL (denticleless E3 ubiquitin protein ligase adapter)
- NEK2 (NIMA related kinase 2)
- MYCN (MYCN proto-oncogene, bHLH transcription factor)
- APOA2 (apolipoprotein A2)
- TP53 (tumor protein p53)
- ERBB2 (erb-b2 receptor tyrosine kinase 2)
- KIT (KIT proto-oncogene, receptor tyrosine kinase)
- BRCA3
- HOXD3 (homeobox D3)
- SERPINC1 (serpin family C member 1)
- PKLR (pyruvate kinase L/R)
- BTG1 (BTG anti-proliferation factor 1)
- ADAM3A (ADAM metallopeptidase domain 3A (pseudogene))
- KDR (kinase insert domain receptor)
- PDGFRA (platelet derived growth factor receptor alpha)
- KIF14 (kinesin family member 14)
- LMNA (lamin A/C)
